Neonothopanus nambi: curated Gene Ontology annotations
Source: UniProt-GOA
Evidence codes: EXP inferred from experiment

membrane (cellular component, GO:0016020)
- luz (Luciferase): located in, EXP PMID:30478037
